Organism: Bos taurus
Source: Gene Ontology annotations
Aspect: molecular function
Evidence codes: IBA biological aspect of ancestor; IEA electronic annotation; ISS sequence or structural similarity

Genes annotated directly (4):
- DPPA3 (developmental pluripotency associated 3): enables, IBA
- UHRF1 (ubiquitin like with PHD and ring finger domains 1): enables, ISS
- CBX2 (chromobox 2): enables, IBA; IEA
- HDGFL2 (HDGF like 2): enables, IBA; IEA

Genes annotated directly: enables, IEA (4):
BRD3, HLTF, PHF13, TNRC18

GO term: histone H3K9me2/3 reader activity
A histone reader that recognizes a histone H3 trimethylated at lysine 9. In some organisms, there is only H3K9me2, not H3K9me3, but this modification is recognized by homologous readers.
Identifier: GO:0062072
Parent terms: is a histone H3 reader activity
